Organism: Escherichia coli K-12 MG1655
Source: iModulonDB, dataset precise815
Method: independent component analysis of an RNA expression compendium
Expression variance explained: 0.47%

Member genes:
- ddpF (b1483): putative D,D-dipeptide ABC transporter ATP-binding subunit DdpF [Inorganic ion transport and metabolism]
- ddpD (b1484): putative D,D-dipeptide ABC transporter ATP-binding subunit DdpD [Inorganic ion transport and metabolism]
- ddpC (b1485): putative D,D-dipeptide ABC transporter membrane subunit DdpC [Amino acid transport and metabolism]
- ddpB (b1486): putative D,D-dipeptide ABC transporter membrane subunit DdpB [Amino acid transport and metabolism]
- ddpA (b1487): putative D,D-dipeptide ABC transporter periplasmic binding protein [Amino acid transport and metabolism]
- ddpX (b1488): D-alanyl-D-alanine dipeptidase [Cell wall/membrane/envelope biogenesis]
- astE (b1744): succinylglutamate desuccinylase [Amino acid transport and metabolism]
- astB (b1745): N-succinylarginine dihydrolase [Amino acid transport and metabolism]
- astD (b1746): aldehyde dehydrogenase [Energy production and conversion]
- astA (b1747): arginine N-succinyltransferase [Amino acid transport and metabolism]
- astC (b1748): succinylornithine transaminase [Amino acid transport and metabolism]
- fadL (b2344): long-chain fatty acid outer membrane channel/bacteriophage T2 receptor [Cell wall/membrane/envelope biogenesis]
- yhdW (b3268): putative ABC transporter periplasmic binding protein YhdW
- ugpE (b3451): sn-glycerol 3-phosphate ABC transporter membrane subunit UgpE [Carbohydrate transport and metabolism]
- ugpA (b3452): sn-glycerol 3-phosphate ABC transporter membrane subunit UgpA [Carbohydrate transport and metabolism]
- ugpB (b3453): sn-glycerol 3-phosphate ABC transporter periplasmic binding protein [Inorganic ion transport and metabolism]
- actP (b4067): acetate/glycolate:cation symporter [Inorganic ion transport and metabolism]
- yjcH (b4068): conserved inner membrane protein YjcH [Function unknown]
- sgcB (b4565): putative PTS enzyme IIB component SgcB [Carbohydrate transport and metabolism]

iModulon: NtrC+RpoS iModulon
Regulator: NtrC and RpoN and RpoS
Category: Nitrogen Metabolism
Overlap with the known regulon: precision 58%, recall 65%
